# RP11-326E22.1

Organism: Homo sapiens
Source: miEAA, NPInter mature

microRNAs (1):
hsa-miR-1251-5p
